SNAI1
Homo sapiens, Harmonizome dataset JASPAR Predicted Human Transcription Factor Targets 2025

snail family zinc finger 1. The Drosophila embryonic protein snail is a zinc finger transcriptional repressor which downregulates the expression of ectodermal genes within the mesoderm. The nuclear protein encoded by this gene is structurally similar to the Drosophila snail protein, and is also thought to be critical for mesoderm formation in the developing embryo. At least two variants of a similar processed pseudogene have been found on chromosome 2. [provided by RefSeq, Jul 2008] (NCBI Entrez Gene Database, 6615)

Link: https://ncbi.nlm.nih.gov/gene/6615
Set type: transcription factor
Association: target gene-transcription factor associations predicted using known transcription factor binding site motifs
Measurement: association by computational motif search

Genes (2500):
CSF2RA EPS8L2 QTGAL KRTAP2-2 GRK1 ASPHD2 AQP12A CYB5A TESMIN KRTAP2-3 KRTAP4-2 FAM25G H3C7 KRTAP4-4 H4C15 H2AC11 KRTAP4-12 SLC39A13-AS1 DENND3 AADACL3 KRTAP4-6 GOLGA6L1 ECHS1 TSPEAR HAGHL
GAL3ST3 ACKR4 GAB4 KRTAP4-5 GOLGA6L24 IRF7 CDRT15L2 SLC6A4 KRTAP5-2 SLC61A1 SLC25A23 ARRDC1 KRTAP5-7 PDE4C H2BC4 SGCA PRRT1B POTEF NPIPA2 SCGB1A1 TOR4A OPN1MW3 KRTAP10-1 ZP4 SPNS1
DNAJC5 LRIG1 GSDMA RFC4 CNRIP1 SMIM44 GOLGA6L6 KRTAP4-3 IER5L LINC02893 KRTAP4-1 CEBPA PLA2G4B MTHFR GCA ANKRD2 SYNGR2 PSME1 MARVELD3 ZNF212 RNF223 IL1RN ALG12 AGA-DT ENTHD1
SPRR1A USP32 FZR1 CDPF1 ING3 UBE2Z FBXL15 KRTAP10-3 HRH2 CTNNBIP1 ZSWIM9 FTHL17 SPMIP5 PIM3 SACK1F SSTR5 C1QTNF8 KRTAP10-2 SERPINA2 RAB36 NHLRC1 POTEH KCNH8 GOLGA6L26 CD300C
FBP1 IL9R KRTAP11-1 PRR20E KRTAP4-8 KRTAP12-4 ZNF835 NPDC1 MAB21L4 PRAP1 LCN10 GPHRA DNAJC4 FAM241B OR13J1 MAPK14 LSR OR10H1 TUBB3 CROCC2 KRTAP4-11 OCSTAMP GUCA2B AQP12B CRELD2
SH2D3C CSTB AMIGO3 ADGRA1 ZBTB7B SLC25A34 CEP104 GGT6 INTS15 PRKCZ KCNV1 ADGRB2 WDR5B DUT-AS1 ATP8B4 MANSC1 SAA2 CLCN6 SYCE3 CERS4 TPSAB1 SFRP5 CCDC27 REEP2 PRR22
RETREG1 ATP6V0C ANO9 NLRP7 CHGA AURKAIP1 ACTL9 SLC19A1 DNASE1L2 LY6G5B KRTAP10-6 ZNF260 TRPV2 CADPS2 TGFBI GCGR SLC5A8 CRIP3 LIPN IPO4 LONP1 NUPR2 SNX20 KRTAP10-5 NKX6-3
DMAP1 PADI4 NPRL3 NLRP2B RAET1G ALG11 PRKCA HSPA12B PF4 TNFRSF6B INSC TMEM204 PTPN23 SYCN GPR31 RSPH3 AVPR1A SAMD11 KLKB1 ZNF367 KRTAP16-1 SPAG11B CDK5RAP3 POTEM CCER2
CCM2 NCS1 MOGAT2 PIAS4 TPGS1 ALG6 SMIM29 DRC11L DNAJC25 DNAJC25-GNG10 PRSS22 DOK7 SLC35G5 USP27X OR6B2 SNX30 DOLPP1 RBPMS2 KCNQ1 IL3RA TM7SF2 CIMIP2A SUN1 NANOS3 IFIH1
FUT2 NLRX1 UMOD SGPP2 CLDN34 SLC23A3 ZG16 KCNK16 SLIT3 CD164L2 PSMC2 PXDNL GPHA2 IL17REL TMEM25 NDUFAB1 LCNL1 KIAA1671 LTF REXO2 CAMK2A GOLGA4 CACHD1 ATP6V1C2 PRAMEF26
ZDHHC12 ANKRD44 TEKTIP1 IFI35 DUS4L-BCAP29 POLR2J3 FSCN2 SEPTIN3 RALB F13A1 GDNF H1-8 SPACA5 TRIM75 RHPN1 ZNF574 FLNA SYNGR3 LY6G6C LMTK2 DRD5 CEP170B ZXDC NPIPA6 ALG1L2
CENPS-CORT PTPN6 IGFBP2 SCN4A CYB5R3 DALRD3 DNPEP SLC29A4 MZB1 PNLDC1 GPR26 IQCC RFX6 GINS2 GK5 SDCBP2 MGST3 CH25H TMEM14B CLDN19 RALGAPA2 ITM2C ASPSCR1 ABCC1 APOL1
SCT ZNHIT2 DNAAF3 FBXL6 RAET1L FGF20 PLD5 FAM110A EPHX1 RNF186 SHOX ERLN PEX10 RPLP2 RPL27A TRIM66 TMEM270 GZMM COG5 PPP1CA GPR52 SNAI3 MRGPRG GIGYF2 GAS2L1
SBK1 FANCF IL17C PTPN20 OCEL1 TBC1D3G CATSPERD BPI TAF11L7 CDC42BPG GPIHBP1 SLC2A8 GRIK5 PSMD7 XYLB MPG NPLOC4 PPOX MKS1 SCNN1G CYB561A3 ISOC2 KLK14 DHX34 PPP1R9B
ADAMTS16 GNPDA1 UBE2Q2 UBL4B SYN1 NLRP5 ST20-MTHFS ZNG1A ATP7B CFAP73 NPPB ATP8A1 IGFBP5 SIGLEC16 SLC9A5 ARFRP1 CLUL1 CC2D1B RASGEF1C SAMD4A TAF11L2 MGAT4B CCDC78 MTMR9 ATP6V0B
TNFRSF18 COX6A2 MOGAT1 NTNG2 RHOD CCDC169-SOHLH2 ZMYND15 STK33 B4GALNT2 SFT2D2 KCNK4 HPCA CIART SAXO2 EFL1 TAF6L NCKIPSD CLK3 RNASE7 SLC52A2 OXER1 NUDT14 FAM180A LRIG3 KLHL34
ANKRD62 SLAIN1 EI24 DDX55 FA2H CLYBL RFNG HS6ST1 FREM3 ASB10 SEMA4A TESK1 ARHGAP9 LSM11 GOLGA6L2 MYF5 GHSR CCDC122 JPH1 SEMA4G STAB1 MINDY4 FBLIM1 FASN PPY
OTOG SCGB1C2 FXYD2 CACNB3 VPS9D1 NUFIP2 SLC9A7 MTCL1 HYKK SPACA4 ASS1 MAMLD1 DND1 ASAH1 NKX1-2 TSTD1 ABHD16B GNG14 CHID1 MAPK12 SMIM32 MAGEB6B PIPOX SLURP2 SMIM46
GPT FBXW7 TCF21 GGCT SENP3 IKBKE MUC5B VSIG2 FAM124A EDC4 SMAGP TMEM184A MPC1L KCNJ12 COLEC12 HMGA2 FAM120C COMMD3-BMI1 CPEB4 SMIM10L2B BTNL9 HES3 SKAP1 PSTK HSF5
TMEM121B PINX1 EOMES UBE2L5 SULT1A2 LINC02762 CDH15 PWWP2B TRPM5 TNFRSF1B ASIC3 PLEKHF2 KRI1 CFAP99 VPREB1 THOC3 RRAD EVPL OC90 RAB19 OR10G3 TINAG BMP8A CA6 CTSL
MOGAT3 ZDHHC21 SLC1A6 PGAM2 TMPRSS4 CALML5 LINGO3 FYCO1 PADI1 RND1 RPH3A OR1I1 TRAPPC2L CDC50B BACC1 CCDC120 PARP10 AREG SIGLEC11 CUL5 TNFAIP2 CCDC22 OVCH1 RGS6 ZNRF2
ARHGAP8 RUNDC3A IQCK MYO7A KLF14 KRT71 H3-4 IL17RE SOHLH1 SOAT1 PNMA6A SYCP2 AGPAT3 VDAC2 FGFR4 SNX10 ADAM8 CCDC88B SPNS3 SLC45A4 SLC22A24 KRTAP17-1 DTX1 CAMTA2 ZNF483
JRK SQSTM1 MYO7B INS-IGF2 INS MRPL38 ANXA8L1 CHORDC1 TAS2R5 EMC4 UNC45B GAB2 SYT10 CCL17 FFAR2 COL6A2 ZNF429 CELA3A TM4SF5 HEATR9 SEC14L6 CEACAM16 PRTN3 SPDYE1 SPDYE2
CCL25 GML PTGES2 ZNF805 LRRC14B TANK CCDC28B ACTR6 GNAI1 LOC107985101 HNF1A WDR5 MAP4K2 TNRC6A UGP2 RTN4R POLL SHISA7 ZNF276 ARC ORAI1 MYL6B TMEM132A LONRF1 DNAJB8
TBX10 ALOX12B CARD11 GKN1 PPAN-P2RY11 CARD14 CD7 MMAB MID1IP1 MALL NOTCH4 HSD17B8 TTC13 STARD3 IZUMO2 STH CYB5R5 CAPN2 CDK5R1 ZNF660 SUSD3 TET3 MDM4 DAPP1 TMEM130
CYP1A2 TTC22 ARID3A DTNBP1 RARRES1 PNOC HSBP1L1 DENND1A SERPINF1 HSFX3 DDX56 OVOL3 HOOK1 ANKS3 DNAAF8 ATP4B SACK1H DCANP1 TLDC2 PROK2 KBTBD8 ECRG4 LRRC25 VPS35L ZMAT1
TMEM192 SPRR1B ETV3L COX4I2 PAPLN ATRIP ICA1 MAGED4 BCL2L2 KCNC2 ASNS KL MMACHC SLC27A4 ANKRD12 CFAP119 SIGLEC15 WBP2NL LAMA4 RIPPLY3 GPR25 KLRD1 HSD17B4 EML5 INTU
IL6R PRR30 TEAD4 STIMATE GNS TBC1D30 MANF NPY4R2 LRRC26 WWP2 TCEAL6 CD22 GPHN SCNN1B FBXW9 SSU72L1 TMEM190 SNAI1 FSTL4 KLHDC7B MED12L TMEM138 ARHGEF16 ZRSR2 ZNF764
ZDHHC7 FAM161B ADGRG3 RBM48 DENND4B GAGE12C GAGE1 GAGE13 GAGE12H GAGE12D GAGE12E GAGE12F GAGE12G GAGE2E GAGE2A PPM1G SLC25A19 SLC12A6 FN3K F7 NAPSA XYLT2 MRPL33 MGMT ACHE
BAD PDLIM2 IFT54 EIF5AL1 STX1A TTC39A DLX2 SH2D3A FMN2 ADAMTS18 ACAP1 MOB3B ISLR IQUB CD79A ATP2C2 P2RY4 CDHR5 UNKL SLC38A3 CHAMP1 PRB3 AK1 NTSR1 GADD45G
TUBB4A EBF4 METTL24 TBX1 SLC25A10 ZSCAN10 GNB1 UNC13D CCM2L C1S ANK3 AOX1 DEPDC7 PKD2L1 CCER1 SAMD8 TAF11L6 TAF11L3 TAF11L4 UGT1A7 AP1M2 CARD19 ARHGAP44 GABRR1 FAM229A
CAPN10 CTBS CEP164 LGALS7B FUT3 ZCCHC4 SIGLEC8 AVPR1B APLP2 GCH1 PDZD2 MYLIP HRURF BBLN AK8 PORCN PLIN2 CABP7 CCDC86 N4BP1 SLC6A1 ANKRD42-DT PROC VENTX ZFP1
PCARE DHDDS NAT14 SCYGR4 TFR2 H2AB2 OR10S1 DEFB106A RBCK1 ITGB7 TINAGL1 LDHD SLC7A5 RPUSD1 CHTF18 RBAK-RBAKDN SLC24A4 MUSK QRFPR RPP25 DAZAP2 LRBA NFASC TRIM74 PYGO2
SLC33A2 NGFR SHMT2 ARHGAP23 AJM1 ARMCX5-GPRASP2 KRABD5 ALPK3 CDK5RAP2 GOLT1A RPS2 TRIM35 KRTAP1-5 DIO2 CAPNS2 SOS1 NPBWR2 CHIT1 C5AR1 ALLC NWD2 PTCHD3 TUBB KIF15 TENM2
FAM9A TRAP1 SLC14A1 TMEM39B NDUFA7 ODF2 BHMT VWDE BTBD2 KLF17 CDK20 PRR35 TRIP13 ISG15 RGS8 CRB2 RNF224 PYDC1 SSH3 NRBP2 PLEKHF1 RASSF7 ELAC2 IQSEC2 OR4D2
SLC16A14 KRT14 TFAP2C NOVA1 LAP3 BLTP3A ARHGEF17 C1QL1 FGF4 CNNM4 ZNHIT3 TSPAN2 EMC8 EEIG1 THADA SPRING1 TMEM163 SLC4A2 PGAM4 BORCS6 RGS10 TRAPPC2 OFD1 ANKRD33B KRTAP1-3
OR1N1 FCHO1 SLC22A15 TEX13C KIAA0040 COL18A1 TDRD7 ABCA2 NPPC TRIM6-TRIM34 MARCHF8 SLC34A3 CDCA2 DIDO1 JMJD7 JMJD7-PLA2G4B PLA2G2F TENM4 ZNF232 IMPDH2 OBP2B MIA3 KCNK9 TBC1D28 NECTIN4
TMEM129 SEMA5A ESRP1 PTPN3 PALM2AKAP2 CCL28 TENM1 PLCD3 TBL1Y SEPTIN5 POLR1D HOMER2 GNGT1 ADIRF MYADML2 MEFV NDUFC1 OR13C5 CD74 FGF19 SRPK3 SPOCD1 OR1J2 NSD2 RBM3
PPP1R3E AKR7A3 DOCK3 ARHGAP45 SEL1L2 GCLC CYP2A6 H2AC19 DNAJC28 ANKHD1-EIF4EBP3 ANKHD1 ARMC9 POLR1B PNPLA6 CIMIP3 FMC1-LUC7L2 PRICKLE2 SPATA2L STK4 CHCHD3 FMO5 CAMK1 NME5 DCLRE1B STMN1
PIGW TRAPPC11 RWDD4 SLC25A15 GALNT18 ACR CMTM3 RSPO4 ARFGAP3 KCNF1 ATPAF1 RUNX1 DDX3Y CCDC68 NLRP4 IL10RB SERINC3 GNPAT FSAF1 RECK RCAN1 GJB5 RD3 ERICH6 CNOT7
PSMD1 ATP23 ZAP70 EPX GPR32 CLEC4A ACTL6B LCE3E RAB11FIP1 CHODL PPP1R3G BMP7 KLF4 EPHA8 DNHD1 FAM174C PRKN SEC22C HTR5A CHDH NCCRP1 CPA1 PCDHB16 MYL6 GZMH
CYP24A1 PNPLA5 ZC3H4 HDAC7 SCIMP IFT27 PPFIA3 MAP1LC3C KRT17 PRKCSH NDUFA13 TSSK6 PHC2 XKR4 LETM1 PLEKHG4B TMEM238 B3GAT2 MLXIPL COMTD1 PRMT9 CGREF1 KDR EVC PRICKLE1
KCNT1 UBE2E1 NEDD9 RNF113B COA3 EIF4EBP3 THEM5 CARNMT1 GOLGB1 VPS37A CFAP251 FBXL8 POM121L12 SIGLEC12 PRR20G CAVIN3 TRIM32 UBE2D3 TATDN1 JMJD8 LHB CACUL1 KCNE1 ANHX DNASE1L1
CCDC124 IL1RAP CTSF CCDC12 GALNTL6 TMEM88 POM121C TGIF2-RAB5IF ABHD1 SLC15A4 PGPEP1 NDUFB11 SLC26A2 DDX39B MATN4 TGFBR3L KRT5 CANT1 SLC26A8 SRFBP1 PROKR2 SLC35G4 RHD RNFT2 RSPH6A
AP2A2 FBXL16 BCKDK TAS2R1 DGKK MAGEC1 SRMS GAREM2 ORMDL1 STK24 PRR33 ZIC5 GPR157 NOA1 POLR2B ZNF665 CYP2R1 SLC12A2 TMEFF2 PLCG1 MCL1 METAP1 ANKRD65 AKAP17A FIBCD1
SCYGR3 SCYGR6 SCYGR1 L3MBTL1 PARD6B KLHL2 CHRNA2 KRTAP3-3 RAB4A-AS1 PHYHIPL DMBX1 NUP35 VIL1 SPDYE8 WFDC5 KLC3 RNF10 NLRP3 GUK1 TXLNA VN1R5 MROH5 SLC37A3 RCBTB2 TMEM80
CYFIP2 PRLH ATG4D BICDL2 IQANK1 SBK3 FAM90A17 FAM90A16 FAM90A9 FAM90A15 FAM90A20 FAM90A5 FAM90A13 FAM90A8 FAM90A18 FAM90A14 FAM90A3 AGTRAP IFT88 VGLL1 RBPJL GREB1 MYO5C ZNF628 CBARP
PNMA3 FAM217B DCP2 FTSJ3 ZNF418 C8B IRF9 CAMLG UNK PTP4A3 APBA2 ATP1A4 RNF138 AHNAK2 MRGPRD SLC5A1 KRTAP10-11 NFE2L2 PRSS57 NYAP2 SDR42E2 CD320 FOXD4L4 CCDC200 SNX9
CALML3 ACTG2 RSPH10B TSGA10IP SBK2 VPREB3 SLC2A7 BORCS7 MXI1 DNAH14 SIRAL2 BRWD1 FUCA1 ZNF385C LDAH MX2 SGSH RNF123 FAM90A1 OR10H4 PRSS36 RASA4 UPF1 PCDHA6 APOL6
CBR3 VPS72 MYLK2 ULK4 ZNF420 SLC25A14 MAP7 SIRPD FIGLA TRIB3 PRPF18 MCM8 B3GNT3 CNGA1 BCAR3 PIGQ NHLRC4 DLEU7 PIWIL1 GJC2 KRTAP3-2 CORO2B ST14 LITAF CABP4
OSBPL7 CYP11B2 SLC37A1 VIPR1 C1QTNF1 CRB3 RGS16 GHDC LPP OBSCN SLC22A14 PRR15L ZFHX2 KIRREL2 ADGRG5 OVCA2 EDN2 TNIP1 MCOLN3 MRPL43 HMGN2 OR1D5 KCNIP4 TBC1D26 COL26A1
ZNF799 KRTAP5-1 ARMC5 MYZAP UBXN2B GRAMD4 FOXD4L6 P2RY8 JUP POLGARF TPGS2 CPSF2 TMTC1 ANGPTL6 MRPL41 H2AX SMOX WFDC12 THRSP CREB3L3 ZNF527 PSG4 EXOC2 PLAUR ARV1
ACTL7B UBA7 GPR12 ADAMTS17 ADRA1D RHBDL1 HMOX1 TMEM239 MEPE TMEM81 SLC7A11 RASSF3 ATG2A FABP6 GIMAP5 IL17RB FAM180B AIMP1 IGFALS EMC10 MFSD6L ZNF747 CCDC160 HAS3 TMEM191C
GPR148 VPS51 TRPV5 PIP4P1 PTPN1 MT3 GUCA1B BRME1 DAND5 GALNT12 MRPL40 EFNA2 FECH PLEKHN1 NYX PIP5K1B TNS4 XKR8 OSBPL6 DDX4 IL32 RAB17 ZFP90 LNX2 C1QC
CPLANE2 PIR ADCY7 CBFA2T3 ABCG4 PLEKHG4 NANS LEMD1 TUBA3D TAF11L14 PLEKHH2 HIGD1C PALD1 DAG1 OR1L6 TREX1 CT45A1 BIRC3 FGF23 ARL8B CLCNKB ATL3 RPS11 RNF144A GGTLC3
PLCG2 WASHC5 TXNDC11 SPINT4 HSBP1 FKBP5 OR10Q1 PRELP ETV7 AP1S2 ALDOB CEMP1 NSMCE2 GATA5 SCGB2A2 PRAM1 H2BN1 TMEM178A SEPTIN1 RPL18A ADGRD2 STPG4 PPP2R5B MS4A5 PKNOX1
TLR2 NSFL1C MFAP5 BPY2B BPY2 DRAXIN TECPR1 NDUFB7 LRCH4 PLIN4 COL1A2 TMEM179B CBLIF CNTN4 DIPK1B KLK11 RASD2 MAGEB5 TBCCD1 WIPF3 CSRP1 SHC3 CALB1 RPL22 TRIM2
GLTP ELF5 GCLM JMJD4 SPRR4 TTLL4 TMEM187 ETNK2 CNGB1 LGI2 HMGB3 ARF1 SMURF1 GAGE12J QPRT SYDE2 RNF166 CTU2 ABR KRT39 DBNL SPATA45 ANKRD30A FAM149A BGN
MAPRE2 RCCD1 ERAS PHF8 MT1G SYT13 FCAMR PRCD TTI1 RPRD1B SLC22A2 SLC25A41 ATAD1 QRFP SH3TC1 TAF2 TMPRSS6 BCAR1 ERMAP KNG1 ENTPD3 TMEM121 BEST2 ERCC4 CXCL17
AMT SNAPC5 OR10G6 PYCR1 RPS29 SULT2B1 RAB10 SLC16A5 ATP2B3 COPS5 FNBP1L CRYGN PCNX2 GUSB APOC1 CA4 RPL7L1 KDF1 FBXO22 PDSS1 GPS1 INPP5J ZC3H7B SLC6A19 BNIPL
ST6GALNAC1 KIAA2013 EPG5 LRP5 CEP250 PRSS21 SOAT2 DUSP9 PLEKHM2 SSTR3 QTRT2 DNAJC5G ANKS1B CLPTM1L GLP1R TRMT10B SLC15A1 CCDC110 IFNL3 DNLZ CER1 GRM7 HBD CACNB1 GARIN5A
LKAAEAR1 RHOV CIROZ TMEM101 EMILIN3 OSBPL3 SLC5A4 RTL6 DEFB4A ZNF653 RIBC2 BLVRA SMC1B PTPRE FAM20A WNK2 SVBP VPS35 RTP4 KDELR2 PYGL SPAG4 COCH LGR6 CCNYL1
DERL3 SULT1A4 MIER1 DNAI4 DHRS7B EPSTI1 MRGPRE ZNF385B FDX2 STAT5A ANAPC13 CYGB CBY3 NWD1 ADAM21 SYNJ2BP SYNJ2BP-COX16 GDPD2 OR9A2 SMPD1 THAP3 TGFBR1 FCSK HNRNPCL4 ACSL6
NUDT19 MTA1 MAPK8 GOLGA7B GPS2 KLHL25 MCM7 RETSAT RNASE12 SGF29 TEX44 PDK2 NXF2B PNMA5 SULT6B1 ADD3 ZNF394 ZNF37A FAM162A PAQR5 P2RY13 HUS1B TMEM150B SLPI SYNE4
PFN3 UBXN10 KRTAP5-10 ZNF233 STIMATE-MUSTN1 GUCA1ANB-GUCA1A MIURF TPCN1 DOCK2 XKR9 MYLK3 SPDYE2B OR8U3 CTRB2 VILL FARSB GCM2 MAP2K6 RPP21 ECHDC3 EDEM2 MRM1 CSP2 ARPP21 DHFR
RBBP5 ARHGAP40 NCK1 NUDT17 SSU72L2 SSU72L4 LRTM1 CES4A DGAT2 AP1S3 NDNF DDX43 SCAMP5 IL22 B3GNT8 OXSM SLC25A35 ACP5 ERCC6 ADAM30 YBX1 WNT7B EFNB2 DAAM2-AS1 IGFBP1
BTBD6 HMGCS2 SYNDIG1 HEXIM1 OXCT2 HSH2D CYB561 KLHL1 CCDC42 TBCK LAMP5 SLC51B CLDN14 C4BPB GPR132 KAZN MICB PGRMC2 GNB1L DHX30 PTK2B TTLL12 NEK8 DISC1 DIXDC1
ZBTB49 RHOT2 MLYCD ARL6IP4 PRR3 SNPH PCDHGA5 KLRG2 TEKT5 KRTAP10-7 FBXO2 IL13 ATG9B FAM78B PRKAG2 MPV17L TMEM106C SLC47A1 KRTAP13-3 RALGAPB URB2 FAM117A FAM131A ZNF562 FAM50B
RBP5 TERT SPEM2 GRID2 CADM2 PHYHIP SFTPA1 ADGRL1 BRD9 ZNF501 P2RX1 LRP1B SLC39A5 SCARB1 POU3F1 CCDC87 PHF10 UBA2 PKN2 KANTR RFLNA DDIT4 CMTM4 MYBPH ATP6V1G3
CYLD GMDS LUC7L3 CUTC PABPN1L KPNA7 KIF25 MINK1 DAPL1 RSPH14 ABHD15 SERPINB9 GPR146 PDZK1 KANK2 CYP4F3 GPR84 CHRNA3 ENTPD7 STAP2 MIDN TSLIG3A CCN6 PSAT1 EPHA1
DMRT3 TMSB4X SLC12A8 MARK4 FAM193B KIAA1328 CALML6 GPNMB PADI2 CDK5 PI4K2A CFB RAPGEF5 NRIP2 NELFA PRRG3 NR0B2 SMIM35 PCIF1 CLASRP ZNF30 PIGR NPIPA3 HES5 NIPSNAP2
BCL2L13 TIMM10B ZBTB32 ARFIP2 ETNPPL RNF121 SP6 ZDHHC13 FNDC10 FAM236C THBD SORCS1 RASEF CHD9 MYBL1 RTBDN IFNL2 SAMTOR ADAMTS5 PRKD2 LXN WASF1 MEOX2 PROSER3 HSPB6
LMNB2 TMEM229B DNAJB6 MIOX GSTO1 ACOT7 LY6H EPHX3 POMGNT2 SORCS2 DNAJB2 FAM221B CORO1B BHLHA15 OGFOD3 PARK7 HS6ST3 AP5B1 CAMK2G FLVCR2 EIF4ENIF1 DOP1B DUSP22 GAS2 TMEM276
GRINA PLPBP GNA15 ZNFX1 CA7 SOX10 LHX3 INPP5E RTL8B GTF3A DNAJB1 BOLL ZNF138 TRIM25 TMEM170B TCAP DOK3 FGFRL1 LRRC37A3 ATP2B4 AUH MDFI TMC8 PRRC1 GBA2
NOTCH2NLB OR51F1 DBF4B THEM6 LHFPL5 IRF6 GPX3 DUSP13B TRMU NDEL1 CNTNAP1 PPP1R35 KICS2 WFDC3 DNTTIP1 NPHS1 CD99L2 RBM26 DNTT KASH5 SLC25A38 BANK1 MAL2 KCNMB3 PIWIL2
DLC1 LEPROT ICAM3 FGD2 ONECUT3 DUS4L ALDH3B1 MAP3K13 GDF2 TSPOAP1 CABLES2 HRCT1 ASMT CASS4 LY75-CD302 OGDHL CNTRL DEGS1 CKAP5 CHST7 ZNF90 ZNF431 SLC17A8 AZIN1 TPSD1
TP53INP1 ZMYND10 ATF3 CTSE ETF1 UBAP1 ZDHHC8 GPBP1L1 TSPAN8 ASTN1 ABCF1 ZNF85 ALDH1B1 OR52E8 GNB3 PARP14 SLC16A8 MRPL3 GPR83 MRS2 FOLR2 RETNLB ABCB8 NUP43 LRATD2
ADRA2B SEC14L5 CHSY3 CEP192 ARAF SYTL2 MDM2 CNKSR3 DRD2 SSUH2 PPT2 RIPK2 MMRN2 EDEM3 NKAIN4 ARFGAP1 MBD4 SLC23A1 FBF1 KIAA1958 NPHS2 ZNF22 ALG1 MC2R DMBT1
GDPD1 DOHH ANKS1A TAF11 PALS1 MAPK15 BANF2 IDNK VPS11 CLBA1 RIMBP2 PFKFB1 ELMOD3 PKP2 NUMA1 RAMAC CHD1L NDUFV1 RPRM KDELR3 TTF2 CD38 CD207 PRR23A HHATL
DBNDD1 TNNC1 NDST2 PHF20 CTAG1A LTB4R CIDEB FLII FOXQ1 SLC39A1 USP2 CPNE1 CACNG6 PPM1H POTEI KLHL29 TSSK1B SRC MISP3 RGS14 PTPRCAP CCDC126 TMEM72 RAPGEFL1 RELCH
EXOSC5 CPQ DCTN6 TBL3 TMEM174 SCRT2 ELSPBP1 ZNF57 POP7 RIN1 ZNF710 NEDD8 NEDD8-MDP1 GMPR2 ZNF727 YDJC PCDHGB2 DIP2B MYO15A EGFL6 POLR3C RNF115 NAGPA TAF11L13 ODF1
TTLL10 ARID4A DNAJC15 SLC30A5 VSTM2B DDN NPC2 SUSD2 RRP15 PACRG TICAM1 SBDS SPRR2G SNAPIN UBQLNL DNAJC16 GRB14 CTTN POLR2H CIMIP2C TMED10 KIF1C-AS1 HSD17B2 REM2 TMCC1
RNASEH2A POLR2G PPARGC1B CAPRIN2 KRTAP27-1 OR1J1 BPIFC UST IL23A CTDP1 RCAN2 AGXT USP17L3 USP17L2 USP17L8 RAD9A PRB4 CDK12 PPIE MMP19 HPCAL4 RPS6KC1 USP25 CCDC92 SYP
FASLG FBXL19 ZNF713 SMIM5 CSTF3 ERGIC1 U2SURP TAFA3 LMLN DRC9 HTR6 ALKBH5 RWDD3 RPL28 QARS1 LAMA5 TAFA5 NKX2-5 TGFA STEAP3 VGLL4 ABCD1 MOCOS TNMD AGBL1
ZNF395 PLA2G2E TTLL7 ACTA1 NT5C ZNF804B MTHFD2L BIRC7 FKBP2 CIBAR2 NKX2-4 RAB39A P3H2 ZNF485 RSU1 LINGO1 PPIF LOC102724652 ZNF329 PAGR1 CCDC43 SLC48A1 FAM20C NHERF4 SV2B
RPL7 ATP8A2 JAG1 INPPL1 SHISA4 AQP3 PODN FABP5 BATF SLC2A4 C4B C4A SSC4D STON1-GTF2A1L CSNK2B PYCR2 PKP3 SCTR IRF5 MTMR7 EMC9 DAZ2 DAZ4 SACK1B HSPA6
GNPTAB CD300LG ADCY2 WDR4 NDUFV3 FAM240A LYPD2 ELOA2 SMYD1 CNFN ANKRD63 TMEM184C FUCA2 ZNF516 DENND2D DOCK9 PLK5 TTC17 CAMSAP1 MAP4K3 CTRC ASB16 LIPT2 PDIA2 IQSEC1
NRP1 SORL1 MEST GARIN3 ISL2 CAMK2D ZBTB8B MFSD8 LRRC20 HERC2 HECA NADK2 FOCAD MYH3 LCE3D KCNK17 WSCD2 CIMAP1B POLRMT MON1A GSDMD PPDPF STX1B UBE2L3 SELENOW
SUMO1 ITGB2 TOP1MT TBCC CCDC182 FTCD PPM1J IGSF9B GPR155 PRAC2 DIPK1C APOA1 PEX11A WDR93 DEXI SYT3 TMEM114 FAM184B OR52B4 TGFB2 TMEM50B FOSB TBX22 ATP7A PGK1
CLCA2 GNAT2 ARSL THAP12 GVQW3 MMP8 NFIX ZNF135 CGNL1 TPD52L2 TNFRSF10C PRKAG3 TPSB2 SNRNP25 ZBTB37 COMMD3 ITGA8 RHOBTB3 SLITRK3 VSIG8 ZNRF3 ITIH4 SELENON MRLN TRPM1
TCN1 LIN7C FAT4 RCVRN CD33 RRP7A GPR63 CNTD1 KCNN3 AMDHD1 GDF6 H2BC13 EVPLL RASGRF2 PCID2 PSD3 LGALSL REC114 GPM6B EPHB1 ACTG1 GIT2 RBM4 RXFP3 SLC9C2
LRRC15 DES CIMIP2B CYP4F22 MRPS22 TYROBP KRABD1 TEC KCNA6 S100Z GRIN2B CYTL1 RICTOR LILRA5 LDLRAD3 SP5 RUVBL1 RPS9 HMGB2 TCEA2 AMIGO1 ZNF354B EXOC3L4 GPX6 MXD3
PTGDR2 AKR1C2 AFF2 CDK6 NBPF3 IL15RA CA14 COPS6 SPAG7 CMC1 B3GAT3 IDH2 TFDP3 SPNS2 ARHGEF18 SYT17 TMEM89 PROM2 VEGFD RSPO2 MYL4 PDE4B KIAA1191 NPEPPS SPANXA2
DHRS4L2 HJURP CARMIL3 NALF2 GOLPH3L BEAN1 SPMAP2 STYXL2 POP5 ARHGEF1 PRKCD AHCTF1 ZNF69 CORO7-PAM16 RTEL1 STMN3 SFRP1 KRT38 RNF217 ODAD3 PMF1-BGLAP NLRC5 TMEM117 LRRC10B CERS6
SLC25A1 CSF2 NR1D1 SH2D4A CHLSN SF3A3 UPK3B WDR48 NAA40 LCT EHD4 PIKFYVE LILRA6 FERMT2 KRT34 GNG3 SOX21 GABBR1 A3GALT2 EIF3G INPP5D DBX2 SCAF1 SLC25A47 MYRF
RAX2 SRPRB CHRNB4 SCN1B MED12 NDRG4 CALCR MYO1F TMEM65 ITM2A PILRB KRT6B KRT6C KRT6A IGSF23 NALF1 ARPC5 UBE2E2 PCDH20 C1RL COL4A5 MYO5A OR3A2 ATP2A3 HSPA4
TMEM229A ARMC3 TRRAP HCAR2 MAGEL2 SUMF2 FOXA2 MBOAT1 MS4A12 CD27 MOBP EGLN1 LARGE2 H6PD CRYGD EPS8 DACH1 ZNF865 ITGB3BP RTL8A POF1B ZNF669 SCUBE3 SYNGR1 TGFB1
C1QTNF4 KCND1 INSL4 KDM3B SLC37A2 MSI2 AJUBA CD8A HUS1 OR1K1 MCHR2 RSBN1 SLC26A1 COL24A1 TIGD4 TRIL CRABP1 RACGAP1 CPNE8 ZC2HC1A PRAMEF8 TMEM35A RYBP HAPLN3 TCEA1
ARHGEF10L GDPD3 SEC14L4 LAG3 FOLR3 KLK8 TSPAN31 ATP5F1C NKX1-1 TMEM9B MAGI2 CFL2 SLC66A3 MROH1 PADI6 TIMP1 MAP3K15 ARPC4-TTLL3 PLCXD1 SLC8A2 SLC2A1 CHML EPB41L4B ADCY5 TBC1D10A
DBNDD2 TNS1-AS1 ZBTB46 SLC2A6 ATPAF2 SNRPA ICOSLG TRMT2A NCR3LG1 SLC35F5 EN1 MRPS34 ZBTB25 KRT7 CEP72 MYO10 FGF5 ZNF587 KLF15 PPP4R1 VPS18 ZNF362 PHLDA2 ATP6V0A1 HELLS
